Gene set: paradoxical
Species: Homo sapiens
Database: Harmonizome dataset GeneRIF Biological Term Annotations
Set type: biological term
Association: gene-biological term associations from literature-supported statements describing functions of genes
Measurement: association by literature curation

Genes (44):
ADH1B AHCYL1 AR ARAF BCL2L11 BDNF BRAF BRCA2 CAMP CAV1 CRYAB CSF2RB DYSF ERCC1 ESR1 F2 F5 GH1 GIPR GPT GPX1 HTR2C IDO1 IL18R1 JAK2
KCNJ18 KCNK1 LCN2 LIPC MAPK1 MAPK3 NEWENTRY NFE2L2 PML PTEN RET SOCS1 SOCS3 SOD1 SOST TGFB1 TNF TRHR VEGFA
